Disease: autosomal dominant intellectual developmental disorder 48
Species: Rattus norvegicus
Database: Alliance of Genome Resources disease annotations
Description: An autosomal dominant intellectual developmental disorder that has material basis in heterozygous mutation in the RAC1 gene on chromosome 7p22.
Identifier: DOID:0080235
Synonyms: autosomal dominant mental retardation 48; INTELLECTUAL DISABILITY, AUTOSOMAL DOMINANT 48; MRD48; RAC1-RELATED CONDITION
Parent terms: is a autosomal dominant intellectual developmental disorder
Evidence codes: IEA electronic annotation

Associated genes (2):
- Rac1 (Rac family small GTPase 1): implicated via orthology, IEA based on RAC1 (Hsa), Rac1 (Dme)
- Rac2 (Rac family small GTPase 2): implicated via orthology, IEA based on Rac1 (Dme)
